Organism: Homo sapiens
Source: ChEA3 tissue library, lung
Content: genes co-expressed with the factor in samples of this tissue

Co-expressed genes (300):
CORO2B, VEGFC, GPR176, WNT5B, RGMB, FMN2, DKK3, LOX, P3H3, FOXL1, CHRM2, MMP14, FST, SYDE1, CLIP3, SEPTIN11, GREM1, FN1, MFGE8, SCARF2, ITGA5, SHANK1, MAP1A, FRMD6, DRP2,
CLMP, TMEM158, LOXL1, WNT5A, NT5E, AC008522.1, NTF3, FGF5, SRPX, CEP170, CDK15, SALL1, TMEM200A, LTBP1, PRRX2, MXRA8, RPL7AP28, RAB3B, ANO4, TRAM2, AK5, KCNMA1, EFEMP2, MARCHF4, PCDHGC5,
CSDC2, ANO10, COL6A2, NUDT11, GALNT5, E2F7, TNFRSF10D, FOXD1, NID2, ARSJ, PLOD3, FLNC, PEA15, GNB3, EVA1B, COL12A1, EXT1, RP11-1166P10.1, SCN9A, MLLT11, TSLIG3A, SLC39A13, RFX8, BACE1, BDKRB1,
CLIP2, FAP, TPM2, SH3BP5L, PLOD1, CSPG4, WLS, ARSB, ADAMTS2, DLG4, ATP8B2, COL1A1, WNT16, DBN1, GAS6, PCDHGA7, MAGED4B, RTL8C, COL6A1, PCDHGB4, COL6A3, ANXA6, RAB23, RECK, TMTC1,
CALU, CNTNAP1, F2R, CD248, ACTN1, SMPD1, PPP1R18, GPX8, FNDC4, SEMA7A, AHRR, MRAS, CLDN11, CHAC1, VIM, SCN5A, FKBP10, FGD1, VAT1L, KDELR3, MARVELD1, EMILIN1, ZNF469, TUBB6, POPDC1,
CKAP4, DOK5, LOXL2, PDLIM7, PARVA, IL12A, SCN8A, CALD1, IKBIP, FBN1, CORO1C, ZDHHC8, DCTN1, DIRAS1, CDK2AP1, CACNA2D1, CLEC11A, SGCB, UACA, KIF7, KCNK2, AP2A1, CERCAM, SGIP1, NPR2,
GPSM1, ZMAT3, PIANP, ADAM19, GABRB1, HTR7, RP11-100G15.7, SRM, LPAR1, SCARA3, TM6SF2, NT5DC2, PDCD1LG2, HTRA1, MGAT5, NAV1, SUSD5, ECM1, TRPA1, GLI2, ANTXR2, EIF2AK4, NRIP3, KCTD4, ZBTB47,
CHPF2, COL1A2, HOXB6, MMP16, ADGRA2, FSTL1, RIC8A, CDKN1A, CNIH3, LARP6, DDR2, FAM171A2, THBS1, HMGA2, DGKI, ELOVL4, FGF2, SPON2, LINC02693, GPR37, VASN, SEC24D, FAM180A, PXDN, CNRIP1,
ERCC2, TPM4, PCOLCE, NES, TIMP1, STC1, CTIF, NLRP10, PLPPR2, TIMP2, LRRC17, PSG5, PCDHGB5, KLHL17, EPHB2, TAGLN, PIP5K1C, SLC16A2, SPOCD1, AP2M1, PRR16, PRKACA, SSC5D, XYLT1, RP1-290F12.3,
SHISAL1, TWSG1, PRDM8, TUBB, ITGA11, SH2D5, GYS1, TUBB2A, PIK3R2, SYPL2, EHD2, RAI14, ALDH1L2, SV2A, ENTREP3, REEP2, GNA12, SMURF2, SEC61A1, PCDHGA4, P3H1, SMTN, CEND1, ACO1, APCDD1L,
SPEG, TCEAL7, FOXC2, SYNC, GBE1, MMP2, MYL9, LAMA1, CTHRC1, EPG5, FZD7, PRRX1, CDH13, EVI5L, MICAL2, KIRREL1, ESPNL, CLIC4, GREM2, PPM1AP1, SNAI2, TMEM263, FAM20C, B3GALT6, PTPRN,
EXTL1, KLHL29, CCDC85B, MAP4K4, FAM114A1, SHISA4, KIFBP, CAND2, CTB-50L17.10, OR1Q1, DSEL, FBN2, OSR1, ANXA5, KIAA1549L, CPED1, MAP4, TBX3, ITGB1, TTYH3, NPTX1, POFUT2, SYN1, CEACAMP9, SLC2A10

Transcription factor: ZNF804A (zinc finger protein 804A)
